# facultative heterochromatin formation

Organism: Homo sapiens
Source: Gene Ontology annotations
Aspect: biological process
Evidence codes: IDA direct assay; IEA electronic annotation

The compaction of chromatin into a conformation that is refractory to transcription but that can be converted to euchromatin and allow transcription in specific contexts. These can be temporal (e.g., developmental states or specific cell-cycle stages), spatial (e.g., nuclear localization changes from the center to the periphery or vice versa due to exogenous factors/signals), or parental/heritable (e.g., monoallelic gene expression). In metazoa, this involves the methylation of histone H3K27, and in certain cases methylation of H3K9. On the other hand, in unicellular eukaryotes, only methylation of H3K9 is involved and H3K27 is not methylated.

Genes annotated directly (1):
- H1-2 (H1.2 linker histone, cluster member): involved in, IDA PMID:26581166

Genes annotated directly: involved in, IEA (5):
- SUZ12 (SUZ12 polycomb repressive complex 2 subunit)
- EED (embryonic ectoderm development)
- EZH2 (enhancer of zeste 2 polycomb repressive complex 2 subunit)
- KDM5A (lysine demethylase 5A)
- JARID2 (jumonji and AT-rich interaction domain containing 2)

Further genes annotated to more specific terms (7):
RRP8, SMARCA5, SIRT2, BAZ2A, SIRT1, BEND3, SUV39H1

Identifier: GO:0140718
Synonyms: facultative heterochromatin assembly; fHC assembly
Parent terms: is a heterochromatin formation
Child terms with annotated genes: rDNA heterochromatin formation (7)
